Organism: Homo sapiens
Source: Harmonizome dataset GO Biological Process Annotations 2023
Set type: biological process
Association: gene-biological process associations from curated gene annotations
Measurement: association by literature curation

Genes (13):
BMP10 BMP4 CACNA1G ENG GJB6 HCN4 MYH6 NKX2-5 NOG PROX1 SHOX2 TBX18 TBX5

Gene list: atrial cardiac muscle tissue development
Link: http://amigo.geneontology.org/amigo/term/GO_0003228
